Organism: Candida dubliniensis CD36
Source: Gene Ontology annotations
Aspect: cellular component
Evidence codes: IEA electronic annotation

Genes annotated directly (1):
- ACF2 (Acf2p): located in, IEA

GO term: ascus epiplasm
Ascus cytoplasm that is not packaged into ascospores.
Identifier: GO:0072324
Parent terms: is a cellular anatomical structure
